FNBP1 (Homo sapiens): relations recorded in curated interaction databases

FNBP1 interacts with ACOT7 (BioGRID) [PMID 35008187]; ACTR1A (BioGRID) [PMID 35831314]; ADAM8 (IntAct) [PMID 25825872]; AGTR1 (IntAct/BioGRID) [PMID 28298427]; AHCYL1 (BioGRID) [PMID 35831314]; AKAP9 (BioGRID) [PMID 15047863]; ANKHD1 (BioGRID) [PMID 35831314]; ANKRD28 (BioGRID) [PMID 35831314]; ANPEP (BioGRID) [PMID 34709727]; ARHGAP17 (BioGRID) [PMID 11431473]; BCL6 (BioGRID) [PMID 35008187]; BZW1 (BioGRID) [PMID 35831314]; CAPRIN1 (BioGRID) [PMID 35831314]; CDC42 (BioGRID) [PMID 31871319]; CDC5L (BioGRID) [PMID 35831314]; CFTR (IntAct) [PMID 36012204]; CHD4 (BioGRID) [PMID 35831314]; COPS2 (BioGRID) [PMID 35831314]; COPS3 (BioGRID) [PMID 35831314]; DAAM1 (IntAct) [PMID 16630611]; DCTN5 (BioGRID) [PMID 35831314]; DNAJA1 (BioGRID) [PMID 35831314]; DNAJA2 (BioGRID) [PMID 35831314]; DNM1 (IntAct/BioGRID) [PMID 15252009]; DNM2 (IntAct/BioGRID) [PMID 15252009, 16418535].
FNBP1 interacts with DNM3 (IntAct) [PMID 15252009]; DPP4 (BioGRID) [PMID 34709727]; EGF (BioGRID) [PMID 15252009]; EGFR (IntAct/BioGRID) [PMID 35384245]; ELAVL1 (BioGRID) [PMID 19322201]; EML4 (BioGRID) [PMID 35831314]; EPB41L2 (BioGRID) [PMID 35831314]; FASLG (BIND/IntAct/BioGRID) [PMID 12023017, 16318909]; FCHO1 (BioGRID) [PMID 26344197]; FGFR1 (IntAct/BioGRID) [PMID 35384245]; FLII (BioGRID) [PMID 35831314]; FMR1 (IntAct) [PMID 31413325]; FNBP1L (BioGRID) [PMID 35271311]; GABARAP (IntAct/BioGRID) [PMID 20562859]; GABARAPL1 (IntAct) [PMID 20562859]; GABARAPL2 (IntAct) [PMID 20562859]; GOLGA3 (BioGRID) [PMID 35831314]; GPS1 (BioGRID) [PMID 35831314]; GRM4 (IntAct) [PMID 26751515]; GTF3C5 (BioGRID) [PMID 35831314]; H1-10 (BioGRID) [PMID 35271311]; H2AC18 (BioGRID) [PMID 35271311]; H2AC19 (BioGRID) [PMID 35271311]; H3-3A (BioGRID) [PMID 35831314]; H3-3B (BioGRID) [PMID 35831314].
FNBP1 interacts with HADHB (BioGRID) [PMID 35831314]; HDAC1 (BioGRID) [PMID 35831314]; HNRNPL (BioGRID) [PMID 28611215]; HSPA1A (BioGRID) [PMID 19041431]; HSPA1B (BioGRID) [PMID 19041431]; HSPA7 (BioGRID) [PMID 19041431]; IQGAP1 (BioGRID) [PMID 35831314]; ITSN1 (BioGRID) [PMID 22558309]; KPNA2 (BioGRID) [PMID 35831314]; KRAS (BioGRID) [PMID 34079125]; LYN (BioGRID) [PMID 34079125]; MAP1LC3C (IntAct) [PMID 20562859]; MTA2 (BioGRID) [PMID 35831314]; MYH10 (BioGRID) [PMID 35831314]; MYH9 (BioGRID) [PMID 35831314]; MYO1E (BioGRID) [PMID 26344197]; NCAPG (BioGRID) [PMID 35831314]; NR3C1 (BioGRID) [PMID 31182584]; NTRK3 (IntAct/BioGRID) [PMID 35384245]; NXF1 (BioGRID) [PMID 22658674]; PPP1R12A (BioGRID) [PMID 35831314]; PPP2CA (BioGRID) [PMID 26344197]; PPP6R3 (BioGRID) [PMID 35831314]; PTEN (BioGRID) [PMID 30631154]; RAB11A (BioGRID) [PMID 34079125].
FNBP1 interacts with RAC1 (BioGRID) [PMID 31871319]; RAC3 (BioGRID) [PMID 31871319]; RAD50 (BioGRID) [PMID 35271311]; RBBP4 (BioGRID) [PMID 35831314]; RBBP7 (BioGRID) [PMID 35831314]; RBPJ (IntAct/BioGRID) [PMID 25609649, 36129980]; RCOR1 (BioGRID) [PMID 35831314]; RHOB (BioGRID) [PMID 34079125]; RHOC (IntAct) [PMID 16630611]; RHOG (BioGRID) [PMID 31871319]; RHOH (BioGRID) [PMID 31871319]; RHOJ (BioGRID) [PMID 31871319]; RHOQ (BioGRID) [PMID 31871319]; RIGI (BioGRID) [PMID 32513696]; RIN3 (IntAct/BioGRID) [PMID 32552912]; RND1 (BioGRID) [PMID 31871319]; RND2 (BioGRID) [PMID 31871319]; RND3 (BioGRID) [PMID 31871319]; RO60 (BioGRID) [PMID 35831314]; RPS19 (BioGRID) [PMID 35831314]; RPS3A (BioGRID) [PMID 35831314]; RUVBL1 (BioGRID) [PMID 35831314]; RUVBL2 (BioGRID) [PMID 35831314]; SF3A1 (BioGRID) [PMID 26344197]; SHMT2 (BioGRID) [PMID 22658674].
FNBP1 interacts with SMARCA5 (BioGRID) [PMID 35831314]; SMARCB1 (BioGRID) [PMID 35831314]; SMARCC1 (BioGRID) [PMID 35831314]; SMARCC2 (BioGRID) [PMID 35831314]; SMC2 (BioGRID) [PMID 35831314]; SMC4 (BioGRID) [PMID 35831314]; SNX2 (BIND/IntAct/BioGRID) [PMID 11438682, 14596906]; SNX27 (BioGRID) [PMID 34315543]; SPAG9 (BioGRID) [PMID 35831314]; TF (BioGRID) [PMID 15252009]; TJP2 (BioGRID) [PMID 34079125]; TMEM17 (IntAct/BioGRID) [PMID 26638075]; TNKS (BIND/IntAct/BioGRID) [PMID 14596906]; TNKS2 (IntAct) [PMID 22153077]; TNPO1 (BioGRID) [PMID 35831314]; TNPO2 (BioGRID) [PMID 35831314]; TNPO3 (BioGRID) [PMID 35831314]; TRIM25 (BioGRID) [PMID 29117863]; TRIM67 (BioGRID) [PMID 36215168]; TRIP10 (IntAct) [PMID 18329367]; TSR1 (BioGRID) [PMID 35831314]; TUBA1B (BioGRID) [PMID 35831314]; TUBB (BioGRID) [PMID 19041431]; USP15 (BioGRID) [PMID 35831314]; USP47 (BioGRID) [PMID 35831314].
FNBP1 interacts with VARS1 (BioGRID) [PMID 35831314]; VCP (BioGRID) [PMID 35831314]; VIRMA (BioGRID) [PMID 29507755]; WAS (BioGRID) [PMID 16418535, 19041431]; WASL (BioGRID) [PMID 16418535, 22939629]; WDHD1 (BioGRID) [PMID 35831314]; ZUP1 (BioGRID) [PMID 29576527].